Organism: Danio rerio
Source: FishEnrichr library GO Biological Process GeneRIF Predicted zscore
Set type: genes predicted for the term from their co-expression with genes already linked to it

Genes (80):
- rhoua (ras homolog family member Ua)
- anln (anillin, actin binding protein)
- cdh5 (cadherin 5)
- tpm4a (tropomyosin 4a)
- prpf8 (pre-mRNA processing factor 8)
- hspg2 (heparan sulfate proteoglycan 2)
- cd2ap (CD2 associated protein)
- ror2 (receptor tyrosine kinase-like orphan receptor 2)
- ippk (inositol-pentakisphosphate 2-kinase)
- aqp8a.1 (aquaporin 8a, tandem duplicate 1)
- igf2b (insulin like growth factor 2b)
- ccdc80 (coiled-coil domain containing 80)
- klf2a (KLF transcription factor 2a)
- uhrf1 (ubiquitin-like with PHD and ring finger domains 1)
- cavin1b (caveolae associated protein 1b)
- llgl1 (LLGL scribble cell polarity complex component 1)
- eng (endoglin)
- inppl1a (inositol polyphosphate phosphatase like 1a)
- plxnb2a.1 (plexin b2a, tandem duplicate 1)
- trpv4 (transient receptor potential cation channel, subfamily V, member 4)
- akt2 (AKT serine/threonine kinase 2)
- cxadr (CXADR cell adhesion molecule)
- ctnna1 (catenin alpha 1)
- pard6gb (par-6 family cell polarity regulator gamma b)
- stat3 (signal transducer and activator of transcription 3 (acute-phase response factor))
- piezo1 (piezo type mechanosensitive ion channel component 1 (Er blood group))
- tjp3 (tight junction protein 3)
- grhl1 (grainyhead like transcription factor 1)
- micall2b (mical-like 2b)
- tp53bp2a (tumor protein p53 binding protein, 2a)
- kdm6ba (lysine demethylase 6Ba)
- septin9a (septin 9a)
- jupa (junction plakoglobin a)
- sox19b (SRY-box transcription factor 19b)
- col12a1a (collagen, type XII, alpha 1a)
- prdm5 (PR domain containing 5)
- ctnnb2 (catenin, beta 2)
- atf6 (activating transcription factor 6)
- ehd1b (EH domain containing 1b)
- myh9a (myosin, heavy chain 9a, non-muscle)
- dusp6 (dual specificity phosphatase 6)
- yap1 (Yes1 associated transcriptional regulator)
- ppp2r3a (protein phosphatase 2, regulatory subunit B'', alpha)
- fermt2 (FERM domain containing kindlin 2)
- wwtr1 (WW domain containing transcription regulator 1)
- chd8 (chromodomain helicase DNA binding protein 8)
- myh10 (myosin, heavy chain 10, non-muscle)
- heg1 (heart development protein with EGF like domains 1)
- myo18ab (myosin XVIIIA b)
- myo1cb (myosin Ic, paralog b)
- pals1a (protein associated with LIN7 1, MAGUK p55 family member a)
- fgfr1a (fibroblast growth factor receptor 1a)
- spns2 (SPNS lysolipid transporter 2, sphingosine-1-phosphate)
- creb3l2 (cAMP responsive element binding protein 3 like 2)
- krt8 (keratin 8)
- rab8a (RAB8A, member RAS oncogene family)
- net1 (neuroepithelial cell transforming 1)
- lrp5 (low density lipoprotein receptor-related protein 5)
- erbb2 (erb-b2 receptor tyrosine kinase 2)
- rock2a (rho-associated, coiled-coil containing protein kinase 2a)
- ltbp3 (latent transforming growth factor beta binding protein 3)
- vclb (vinculin b)
- macf1a (microtubule actin crosslinking factor 1a)
- flt1 (fms related receptor tyrosine kinase 1)
- col12a1b (collagen, type XII, alpha 1b)
- il6st (interleukin 6 cytokine family signal transduce)
- tgfb3 (transforming growth factor, beta 3)
- pak4 (p21 protein (Cdc42/Rac)-activated kinase 4)
- epas1b (endothelial PAS domain protein 1b)
- notch1b (notch receptor 1b)
- bmp10 (bone morphogenetic protein 10)
- itga5 (integrin subunit alpha 5)
- cemip2 (cell migration inducing hyaluronidase 2)
- irag2 (inositol 1,4,5-triphosphate receptor associated 2)
- gata5 (GATA binding protein 5)
- cdh1 (cadherin 1, type 1, E-cadherin (epithelial))
- kdr (kinase insert domain receptor (a type III receptor tyrosine kinase))
- sulf1 (sulfatase 1)
- musk (muscle, skeletal, receptor tyrosine kinase)
- tmprss4a (transmembrane serine protease 4a)

Set: protein localization to basolateral plasma membrane (GO:1903361)
